GO term: Atg12 activating enzyme activity
Species: Saccharomyces cerevisiae S288C
Database: Gene Ontology annotations
Description: Catalysis of the activation of the small ubiquitin-related modifier APG12, through the formation of an ATP-dependent high-energy thiolester bond.
Identifier: GO:0019778
Parent terms: is a ubiquitin-like modifier activating enzyme activity
Aspect: molecular function
Evidence codes: IBA biological aspect of ancestor; IMP mutant phenotype

Genes annotated directly (1):
- ATG7 (Atg7p): enables, IMP PMID:10233150; IBA
